interleukin-27 receptor binding
Mus musculus, Gene Ontology annotations

Binding to an interleukin-27 receptor.

Identifier: GO:0045523
Parent terms: is a cytokine receptor binding
Aspect: molecular function
Evidence codes: IBA biological aspect of ancestor; IDA direct assay; IEA electronic annotation

Genes annotated directly (2):
- Ebi3 (Epstein-Barr virus induced gene 3): enables, IDA PMID:12121660; IBA
- Il27 (interleukin 27): enables, IDA PMID:12121660; IEA; IBA
